Organism: Homo sapiens
Source: Harmonizome dataset GO Biological Process Annotations 2015
Set type: biological process

Genes (32):
- CNGA3 (cyclic nucleotide gated channel subunit alpha 3)
- NRL (neural retina leucine zipper)
- GNAT2 (G protein subunit alpha transducin 2)
- PAX6 (paired box 6)
- NTRK2 (neurotrophic receptor tyrosine kinase 2)
- TULP1 (TUB like protein 1)
- PRKCI (protein kinase C iota)
- BBS4 (Bardet-Biedl syndrome 4)
- TOPORS (TOP1 binding arginine/serine rich protein, E3 ubiquitin ligase)
- RDH13 (retinol dehydrogenase 13)
- CEP290 (centrosomal protein 290)
- VEGFA (vascular endothelial growth factor A)
- MYO7A (myosin VIIA)
- TRPM1 (transient receptor potential cation channel subfamily M member 1)
- HCN1 (hyperpolarization activated cyclic nucleotide gated potassium channel 1)
- OLFM3 (olfactomedin 3)
- RP1 (RP1 axonemal microtubule associated)
- FSCN2 (fascin actin-bundling protein 2, retinal)
- NAGLU (N-acetyl-alpha-glucosaminidase)
- PDE6C (phosphodiesterase 6C)
- TH (tyrosine hydroxylase)
- CCDC66 (coiled-coil domain containing 66)
- GNGT1 (G protein subunit gamma transducin 1)
- THY1 (Thy-1 cell surface antigen)
- CRB1 (crumbs cell polarity complex component 1)
- RPGRIP1 (RPGR interacting protein 1)
- CABP4 (calcium binding protein 4)
- PRDM1 (PR/SET domain 1)
- RPGR (retinitis pigmentosa GTPase regulator)
- GNAT1 (G protein subunit alpha transducin 1)
- NR2E3 (nuclear receptor subfamily 2 group E member 3)
- ARL3 (ARF like GTPase 3)

Gene set: photoreceptor cell development
Development of a photoreceptor, a cell that responds to incident electromagnetic radiation, particularly visible light. (Gene Ontology, GO_0042461)
Link: http://amigo.geneontology.org/amigo/term/GO:0042461
